DNA synthesome complex (15 subunits)
Homo sapiens, Harmonizome dataset CORUM Protein Complexes

Link: http://mips.helmholtz-muenchen.de/genre/proj/corum/complexdetails.html?id=1108
Set type: protein complex
Association: protein-protein complex associations from curated complexes
Measurement: association by literature curation

Genes (15):
POLE4, LIG1, POLE, POLD1, POLA2, POLD2, PCNA, POLE2, RFC1, PRIM1, POLA1, POLD3, PRIM2, POLE3, POLD4
